Organism: Homo sapiens
Source: ChEA3 tissue library, lymphatic
Content: genes co-expressed with the factor in samples of this tissue

Co-expressed genes (300):
ZBED6 GDAP2 ALG11 POMK SHPRH ZNF484 NHLRC2 HELZ POFUT3 ZNF407 PATE4 METTL25 KMT2C ZNF451 KRT18P31 ERVFRD-1 PLEKHM3 KIAA0825 KAT7 AQR AC008072.1 FBXL4 GADL1 XRN1 SCAPER
REV3L ANKRD36C INO80D VCPIP1 AC092881.1 BIRC6 MKLN1 ATAD2B NOTCH2NLA ZNF782 RGPD8 LATS1 EPS15P1 ZNF670-ZNF695 VPS13B TECRL ZNF652 STX17 DDHD1 NCOA2 SMAD2 TOGARAM1 SULT1C5P ZNF808 POU5F2
AC069063.2 CDKL1 SBNO1 NCOR1 NPAT TRAPPC11 HUWE1 PRR14L AK3P5 KLHL28 KDM5B ZNF573 LRRTM4 ZNF701 EIF4BP5 ARID2 PDE12 KIFAP3 MED13 USP37 AC013264.1 PIK3C3 INVS ZNF654 RO60
TIMM9P1 ZNF613 TRAF6 BLTP1 POM121L7P LIN7C ACTR3C ZNF468 ANKRD44 AFG2A ZNF217 LINC02898 ZNF805 BCAS3 ZNF292 UBR1 PRDM7 ZNF28 NFAT5 ASCC3 ANKRD36 ERCC6L2 ZNF471 RP11-254B13.4 SLC39A9
HEATR5B ZNF141 FRYL RP11-9J18.1 PDS5B MMS22L FNIP1 RP11-226E21.4 ZNF236 FAM47E SPATA17 ZNF121 ASH1L LCOR SUCLG2P4 RP11-449H3.3 AC096949.1 KDM5A ZNF649 ZNF773 ATF7IP CLOCK DCUN1D1 LNPEP OLA1P3
FAM169A TET2 CBLL1 CEP350 ADAMTSL3 LCLAT1 USP38 RP11-646I6.3 TRPM7 MTRNR2L1 AKAP9 RPSAP6 WFDC11 TMEM184C EMSY EFCAB3 HTN3 CCDC141 LHFPL5 TTC34 CCDC125 ARK2N NEK1 RP11-176H8.1 MTRNR2L12
RPS4XP5 EXOC2 TAS2R18P SPTLC2 SGMS1 TLR1 AC140076.1 RP11-455G16.1 HSPE1P13 GALNT4 RP11-484L7.2 CCDC7 AC003989.4 INPP5B FER ACOT11 UBR2 GAPVD1 CCDC90B WDFY2 TAPBP CDK4P1 SETX ZNF66 GUSBP4
VTI1A PARP4 ZNF268 ZNF490 RP11-5N19.3 RP11-526D8.11 AC002543.2 CHP2 SPTY2D1 CCDC83 CDH8 TTC21B BCOR TMEM40 KIAA2012 TYRO3P CCDC91 RP11-454F8.2 CHD9 TMEM14EP SMG1P5 UTY NAPG RAD54L2 AC027612.3
FAM120B ANKRD27 BAZ2B FBXO38 DDI2 ERVW-1 CYB5R4 PHF3 TRAPPC8 DCLRE1C CPSF2 SHC4 EPPIN RPSAP16 RP11-157K17.5 USF3 FBXO42 LRRC37A16P RIMOC1 GCNT7 CTD-2381F24.1 RP11-823P9.3 FAM228B RP11-124L9.2 SLFN12L
TBCK UBOX5 HERC1 TBC1D31 MBD5 ZNF845 RBBP4P1 CCDC169 ALMS1 DHX8 ZNF518B ZNF557 ZNF614 RP11-767L7.1 RPS6KA5 IGFL4 SPICE1 RP11-263K4.1 LRBA CTC-287O8.1 ZNF776 GSTO2 EXOC8 YWHAEP7 FAM135A
KCNV1 TBC1D5 ZNF233 RBM48 XIAP ZBTB16 ESYT1 TMPPE CENPC ZNF81 CCND2 BRWD1 MYCBP2 RAD51B ZNF772 DMXL1 MARCKSL1P2 RLIM BAG4 MED23 AC024560.3 TAS2R19 MON2 ATE1 PUS7L
TRDMT1 JARID2 SCYL3 DDX6 RGS9 RP11-255H23.2 UEVLD RP11-705C15.2 MAML2 SNRK NSUN4 RP11-263C24.3 SPDYE5 ZNF627 ZNF780A PA2G4P4 VPS13A COG6 ZKSCAN8 TUT7 INTS6 PDK1 TYW5 SLC5A3 IREB2

Transcription factor: ZNF460 (zinc finger protein 460)
